# anatomical structure development

Organism: Homo sapiens
Source: Harmonizome dataset GO Biological Process Annotations 2015
Set type: biological process

The biological process whose specific outcome is the progression of an anatomical structure from an initial condition to its mature state. This process begins with the formation of the structure and ends with the mature structure, whatever form that may be including its natural destruction. An anatomical structure is any biological entity that occupies space and is distinguished from its surroundings. Anatomical structures can be macroscopic such as a carpel, or microscopic such as an acrosome. (Gene Ontology, GO_0048856)

Genes (2643):
AACS, AARD, AARS1, ABCA12, ABCB5, ABCB6, ABI1, ABL1, ABR, ACAT1, ACD, ACE, ACER1, ACHE, ACP2, ACSL3, ACSL4, ACSL6, ACTA1, ACTA2, ACTB, ACTL6A, ACTL6B, ACVR1, ACVR1B,
ACVR2A, ACVR2B, ACVRL1, ADA, ADAD1, ADAM10, ADAM15, ADAM17, ADAM19, ADAM22, ADAM23, ADAMTS1, ADAMTS18, ADAMTS2, ADAMTS4, ADAP2, ADAR, ADCYAP1, ADD1, ADD2, ADGRA2, ADGRB1, ADGRB2, ADGRG1, ADGRV1,
ADIPOQ, ADIPOR2, ADM, ADORA1, ADORA2A, ADRA1A, ADRA1B, AEBP1, AFDN, AFF2, AFF4, AFG3L2, AGPAT2, AGT, AGTPBP1, AGTR1, AGTR2, AHI1, AHR, AHSG, AHSP, AK2, AK7, AK8, AKAP9,
AKIRIN2, AKR1C3, AKT1, ALDH1A2, ALDH1A3, ALDH3A2, ALDH5A1, ALDH9A1, ALDOC, ALK, ALKBH1, ALOX15, ALOX15B, ALPK3, ALPL, ALX1, ALX4, AMBN, AMBRA1, AMELX, AMELY, AMER1, AMER2, AMH, AMIGO1,
AMIGO2, AMIGO3, AMOT, AMTN, ANG, ANGPT1, ANGPT2, ANK1, ANK2, ANKH, ANKRD11, ANKRD2, ANKRD7, ANO6, ANP32B, ANXA1, ANXA2, APAF1, APBA1, APBA2, APBA3, APC, APH1A, APLNR, APLP1,
APLP2, APOA1, APOA2, APOA5, APOB, APOD, APOE, APP, AQP1, AQP11, AQP2, AR, ARC, AREG, ARF4, ARF6, ARG1, ARG2, ARHGAP26, ARHGAP35, ARHGAP5, ARID1A, ARID1B, ARID4A, ARID4B,
ARID5B, ARL3, ARL6, ARNT, ARNT2, ARRB2, ARRDC3, ARSA, ARSB, ARSL, ARTN, ARX, ASAH1, ASB1, ASCL1, ASCL2, ASCL4, ASGR2, ASH2L, ASIC2, ASNS, ASPH, ASPM, ASPN, ASPRV1,
ASS1, ASXL1, ASXL2, ATAT1, ATF2, ATF5, ATG5, ATG7, ATIC, ATM, ATN1, ATOH1, ATOH7, ATOH8, ATP2A2, ATP2B2, ATP2C1, ATP5F1A, ATP5PB, ATP5PF, ATP6V0D1, ATP7A, ATP8A2, ATP8B1, ATRN,
ATRX, ATXN1, ATXN10, ATXN1L, ATXN3, AVIL, AVPR1A, AVPR2, AXIN1, AXIN2, AXL, B3GNT5, B4GALT1, B9D1, BAAT, BAG3, BAG6, BAIAP2, BAK1, BARHL1, BARX1, BASP1, BAX, BBS2, BBS4,
BBS7, BBX, BCAN, BCL11B, BCL2, BCL2L1, BCL2L11, BCL3, BCL6, BCOR, BCR, BDH1, BDNF, BECN1, BEX1, BFSP1, BFSP2, BGLAP, BID, BIK, BIN3, BIRC2, BIRC6, BLOC1S3, BMP1,
BMP10, BMP15, BMP2, BMP3, BMP4, BMP5, BMP6, BMP7, BMP8A, BMP8B, BMPER, BMPR1A, BMPR1B, BMPR2, BMX, BNC1, BNC2, BOK, BORCS8, BPGM, BPNT1, BPNT2, BPTF, BRCA1, BRCA2,
BRK1, BSG, BTBD3, BTD, BTF3, BTG2, BTK, BZW2, C1GALT1, C1QB, C2CD3, C5, C5AR1, C6, CA10, CA2, CA4, CABLES1, CABP4, CACNA1A, CACNA1F, CACNA1H, CACNA1S, CACNA2D2, CACNB4,
CAD, CADM1, CADM2, CALB1, CALCRL, CALML5, CAMK2G, CAPN2, CAPN3, CAPZA3, CARMIL2, CASP14, CASP2, CASP3, CASP5, CASP8, CASQ1, CAT, CAV1, CAV2, CAV3, CAVIN4, CBFB, CBLN1, CBX7,
CCDC14, CCDC182, CCDC39, CCDC40, CCDC66, CCDC85C, CCKAR, CCKBR, CCL2, CCM2, CCN1, CCN2, CCNA2, CCNB1, CCNB1IP1, CCNB2, CCND1, CCNF, CCNG1, CCNK, CD164, CD248, CD34, CD44, CD9,
CDC42, CDH1, CDH11, CDH22, CDK1, CDK13, CDK4, CDK5, CDK5R1, CDK5R2, CDK5RAP1, CDK5RAP2, CDK5RAP3, CDK6, CDKL1, CDKN1A, CDKN1B, CDKN1C, CDKN2B, CDON, CDSN, CDX2, CDX4, CEBPA, CEBPB,
CEBPG, CECR2, CELA1, CELF1, CELF4, CELSR1, CELSR2, CENPF, CENPU, CEP120, CEP290, CEP57, CER1, CERT1, CFLAR, CFTR, CHAD, CHAT, CHD2, CHD7, CHD8, CHERP, CHI3L1, CHL1, CHM,
CHODL, CHRD, CHRDL1, CHRDL2, CHRM1, CHRM2, CHRM3, CHRNA3, CHRNB1, CHRNB2, CHST11, CHST8, CHSY1, CHUK, CIAPIN1, CIB1, CIC, CIT, CITED1, CITED2, CKB, CLCN2, CLEC3A, CLEC3B, CLEC5A,
CLMP, CLN5, CLN8, CLP1, CMA1, CMKLR1, CNGA3, CNMD, CNN2, CNNM4, CNP, CNTF, CNTFR, CNTN1, CNTN3, CNTN4, CNTN6, CNTNAP2, COBL, COL10A1, COL11A1, COL11A2, COL12A1, COL14A1, COL17A1,
COL19A1, COL1A1, COL1A2, COL27A1, COL2A1, COL3A1, COL4A1, COL5A1, COL5A2, COL5A3, COL6A3, COL7A1, COL9A1, COL9A2, COL9A3, COMP, COPRS, COPS3, COQ7, COX17, COX6B1, COX7B, CPB2, CPLX2, CPNE6,
CPQ, CPS1, CRABP2, CRB1, CRB2, CREB1, CREB3L2, CREB5, CRELD1, CRH, CRHR1, CRIM1, CRIP1, CRIP2, CRIPTO, CRISPLD2, CRKL, CRLF1, CRMP1, CRTAC1, CRX, CRYAB, CRYBA1, CRYBA2, CRYBA4,
CRYBB2, CRYGA, CRYGC, CRYGD, CRYGS, CSDE1, CSF1, CSF1R, CSF2, CSGALNACT1, CSK, CSPG5, CSRNP1, CSRP3, CST6, CTC1, CTDNEP1, CTF1, CTNNA1, CTNNB1, CTNND1, CTNS, CTSB, CTSH, CTSV,
CTTNBP2, CUL4A, CUL7, CUX1, CXADR, CXCL1, CXCL10, CXCL12, CXCL13, CXCL14, CXCL8, CXCR2, CXCR4, CXCR5, CYB5R4, CYP11A1, CYP17A1, CYP1A1, CYP1A2, CYP1B1, CYP26A1, CYP26C1, CYP27B1, CYP46A1, CYS1,
CYTL1, DAB1, DAB2, DACT2, DAD1, DAND5, DAZAP1, DAZL, DBI, DBP, DCHS1, DCLK1, DCN, DCT, DCTN1, DCX, DDIAS, DDIT4, DDR1, DDR2, DDX20, DDX25, DDX5, DEAF1, DEDD,
DGAT2, DGKG, DHCR24, DHCR7, DHH, DHRS3, DIAPH2, DICER1, DISP1, DIXDC1, DKK1, DKK3, DLC1, DLG1, DLG2, DLG3, DLG4, DLG5, DLK1, DLL1, DLL3, DLX1, DLX2, DLX3, DLX5,
DLX6, DMBX1, DMC1, DMD, DMP1, DMRT1, DMRT2, DMRTA1, DMRTA2, DMTN, DNAAF1, DNAAF11, DNAH5, DNAJC19, DNASE1L2, DND1, DNER, DOC2A, DOK4, DOK5, DPCD, DPF1, DPF3, DPPA2, DPPA4,
DPY19L2, DPYSL2, DPYSL4, DPYSL5, DRAXIN, DRD1, DRD2, DRD4, DRGX, DRP2, DSC3, DSCAM, DSCAML1, DSG2, DSP, DSPP, DUOX1, DUOX2, DUSP3, DVL1, DVL2, DYM, DYNC2H1, DYNLL1, DYRK1A,
DYRK1B, DZIP1, E2F1, E2F4, E2F7, E2F8, EBF2, EBP, ECE1, ECE2, ECM1, EDA, EDA2R, EDAR, EDARADD, EDN1, EDN2, EDNRA, EDNRB, EFNA2, EFNA5, EFNB2, EFNB3, EGF, EGFL7,
EGFL8, EGFR, EGLN1, EGR1, EGR2, EGR3, EHMT1, EID2, EID2B, EIF2AK3, EIF2B1, EIF2B2, EIF2B3, EIF2B4, EIF2B5, EIF2S2, EIF4A1, EIF4E, EIF4E2, EIF4EBP1, ELAVL3, ELF3, ELF5, ELL, ELP3,
EMD, EML1, EMP1, EMX1, EMX2, EN1, EN2, ENAM, ENC1, ENDOG, ENG, ENO3, ENPEP, ENPP1, EOMES, EP300, EPAS1, EPB41L5, EPB42, EPCAM, EPHA2, EPHA5, EPHA7, EPHB1, EPHB2,
EPHB3, EPN1, EPN2, EPOR, ERBB2, ERBB3, ERBB4, ERCC1, ERCC2, ERRFI1, ESR1, ESR2, ESRRA, ESRRB, ESS2, ESX1, ETNK2, ETS1, ETS2, ETV1, ETV2, EVC, EVL, EVPL, EVX1,
EXT1, EXTL1, EYA1, EYA2, EYS, EZH2, EZR, F11R, F2RL1, F7, FABP5, FABP7, FADD, FAIM2, FAM20A, FAM20C, FANCA, FANCC, FANCF, FANCG, FAS, FAT4, FBN1, FBXL15, FBXW4,
FBXW7, FBXW8, FERD3L, FEZ1, FEZ2, FEZF1, FEZF2, FGF1, FGF10, FGF11, FGF12, FGF13, FGF14, FGF17, FGF18, FGF19, FGF2, FGF3, FGF5, FGF7, FGF8, FGF9, FGFR1, FGFR2, FGFR3,
FGFR4, FGFRL1, FGL1, FHL1, FHL2, FHL3, FIG4, FIGLA, FKBP4, FKBP8, FKTN, FLCN, FLI1, FLNB, FLNC, FLOT2, FLT3, FLT3LG, FLT4, FLVCR1, FMN2, FMR1, FNDC3A, FOS, FOSL1,
FOXA2, FOXA3, FOXB1, FOXC1, FOXC2, FOXD1, FOXD3, FOXE1, FOXE3, FOXF1, FOXF2, FOXG1, FOXH1, FOXI1, FOXJ1, FOXK1, FOXL1, FOXL2, FOXM1, FOXN1, FOXN4, FOXO1, FOXO4, FOXP1, FOXP2,
FOXP4, FOXS1, FPGS, FRAS1, FREM2, FRG1, FRS2, FRZB, FSCN2, FSCN3, FSHR, FST, FSTL3, FTO, FUT8, FUT9, FXN, FXR1, FYN, FZD1, FZD2, FZD3, FZD5, FZD9, G2E3,
G6PD, GAA, GAB1, GABPA, GABRA4, GABRA5, GABRB2, GABRB3, GAK, GAL, GALNTL5, GAP43, GART, GAS1, GAS6, GATA1, GATA2, GATA3, GATA4, GATA6, GATAD2A, GATM, GBA2, GBX2, GCK,
GCM2, GDA, GDF1, GDF10, GDF11, GDF15, GDF2, GDF3, GDF5, GDF6, GDF7, GDF9, GDNF, GFAP, GFI1B, GFRA2, GFRA3, GHRH, GHRHR, GHRL, GHSR, GIP, GIPR, GJA1, GJA4,
GJA5, GJA8, GJB1, GJB2, GJB3, GJB5, GJB6, GJC1, GLI1, GLI2, GLI3, GLIS2, GLRB, GLRX5, GLUD1, GMFB, GNA11, GNA12, GNA13, GNAO1, GNAQ, GNAS, GNAT1, GNAT2, GNB1,
GNB4, GNG12, GNG8, GNGT1, GNPNAT1, GPC3, GPCPD1, GPD2, GPM6A, GPM6B, GPNMB, GPSM1, GPX1, GREM1, GRHL1, GRHL2, GRHL3, GRIK1, GRIN1, GRIN2B, GRIN3A, GRIP1, GRK2, GRM6, GRXCR1,
GSC, GSK3A, GSK3B, GSN, GSS, GSTM3, GSTP1, GSX1, GYS1, HAND1, HAND2, HAP1, HAPLN1, HAPLN2, HAPLN3, HAPLN4, HAS2, HBEGF, HCK, HCN1, HCN4, HDAC1, HDAC10, HDAC11, HDAC2,
HDAC4, HDAC5, HDAC9, HECA, HEG1, HELT, HES1, HES3, HES4, HES5, HES6, HES7, HESX1, HEXB, HEXIM1, HEY1, HEY2, HEYL, HGF, HHEX, HIF1A, HIKESHI, HINFP, HIPK1, HIPK2,
HLX, HMGB2, HMGCL, HMGCS1, HMX2, HMX3, HNF1B, HNF4A, HNF4G, HNMT, HOMER1, HOOK1, HOPX, HORMAD1, HOXA1, HOXA10, HOXA11, HOXA13, HOXA2, HOXA3, HOXA5, HOXA9, HOXB1, HOXB13, HOXB2,
HOXB3, HOXB4, HOXB8, HOXB9, HOXC10, HOXC11, HOXC13, HOXC4, HOXC5, HOXC6, HOXD1, HOXD10, HOXD11, HOXD12, HOXD13, HOXD3, HOXD9, HPCA, HPCAL4, HPRT1, HPS1, HRH2, HRH3, HS6ST1, HSD11B1,
HSD17B1, HSD17B2, HSD17B3, HSD17B4, HSF1, HSF4, HSP90AB1, HSPA2, HSPA5, HSPG2, HTN1, HTN3, HTR5A, HTRA2, HTT, HUS1, HYAL1, HYAL2, HYAL3, HYDIN, IAPP, IBSP, ICAM1, ICMT, ID1,
ID2, ID3, ID4, IDH1, IFI16, IFITM5, IFRD1, IFT122, IFT140, IFT172, IFT20, IFT25, IFT54, IFT74, IFT88, IGF1, IGF1R, IGF2, IGF2R, IGFBP1, IGFBP4, IGFBP7, IGSF3, IGSF8, IGSF9,
IHH, IKZF1, IKZF3, IL10, IL11RA, IL15, IL17F, IL1RAPL2, IL25, IL3, IL4, IL6, IL6R, IL7R, ILDR2, ILK, IMMP2L, IMPDH2, INA, ING2, INHA, INHBA, INHBB, INHBC, INHBE,
INKA1, INPP5B, INPP5K, INS, INSC, INSIG1, INSIG2, INSL3, INSL6, INSM1, INSR, INTU, INVS, IQGAP1, IRF6, IRS1, IRS2, IRX3, IRX4, IRX5, ISL1, ISL2, ITGA11, ITGA2, ITGA3,
ITGA4, ITGA6, ITGA7, ITGA8, ITGAM, ITGB1, ITGB1BP1, ITGB1BP2, ITGB3, ITGB4, ITGB8, ITM2B, JAG1, JAG2, JAK2, JAM3, JARID2, JHY, JMJD6, JPH1, JRKL, JUN, JUNB, JUND, JUP,
KALRN, KASH5, KAT2A, KAT6A, KCNE2, KCNJ1, KCNJ10, KCNJ8, KCNK3, KCNK9, KCNQ1, KCNQ2, KDF1, KDM1A, KDM2B, KDM6A, KDM7A, KDR, KEAP1, KEL, KERA, KIAA1217, KIDINS220, KIF14, KIF16B,
KIF26A, KIF27, KIF2A, KIF7, KIFBP, KIRREL3, KIT, KITLG, KLF1, KLF10, KLF2, KLF4, KLF5, KLHL1, KLHL10, KLHL17, KLK5, KLK6, KLK7, KMT2A, KMT2B, KMT2D, KMT5B, KPLCE, KRT12,
KRT14, KRT15, KRT16, KRT17, KRT2, KRT31, KRT32, KRT5, KRT6B, KRT83, KRT84, KRT85, KRT9, KRTAP5-9, KY, L1CAM, L3MBTL1, LAMA2, LAMA3, LAMA5, LAMB2, LAMB3, LAMC1, LAMC2, LAMC3,
LARGE1, LBX1, LCE2B, LCK, LCP1, LECT2, LEF1, LEFTY1, LEFTY2, LEP, LFNG, LGALS3, LGI1, LGR4, LGR5, LHB, LHCGR, LHX1, LHX2, LHX3, LHX4, LHX5, LHX8, LHX9, LIF,
LIG4, LIMD1, LIMK1, LIMS1, LIN28A, LIN7A, LINC01587, LINGO1, LIPA, LMNA, LMO2, LMO4, LMTK1, LMX1A, LMX1B, LNPK, LOC100653061, LOC102724334, LOX, LOXL1, LPCAT1, LPIN1, LRCH4, LRP2, LRP4,
LRP5, LRP6, LRP8, LRRC10, LRRC17, LRRK1, LRRK2, LRTOMT, LSAMP, LSR, LST1, LTA, LTB, LTBP3, LUM, LUZP1, LY6E, LY6H, LYL1, LYN, LZTS2, MAB21L1, MAB21L2, MACO1, MACROD2,
MACROH2A2, MAEA, MAF, MAFB, MAFF, MAFG, MAFK, MAGI2, MAL, MAML1, MAMLD1, MAN1A2, MAN2A1, MAOB, MAP1B, MAP1S, MAP2, MAP2K1, MAP2K5, MAP3K1, MAP3K3, MAP3K4, MAPK1, MAPK12, MAPK14,
MAPK3, MAPK8IP3, MAPK9, MAPKAP1, MAPKAPK2, MARF1, MARK4, MARVELD2, MAS1, MATK, MATN2, MATN3, MAX, MB, MBD3, MBD5, MBNL1, MBOAT7, MBP, MBTD1, MC2R, MCF2, MCPH1, MDFI, MDGA1,
MDK, MEA1, MECOM, MECP2, MED1, MED12, MED21, MED31, MEF2A, MEF2C, MEF2D, MEGF10, MEI1, MEI4, MEIS1, MEIS2, MELK, MEN1, MEOX1, MEOX2, MEPE, MERTK, MESD, MESP1, MEST,
MET, MFAP5, MFRP, MFSD2A, MGAT1, MIA3, MIB1, MICAL2, MIGA2, MINPP1, MIP, MITF, MIXL1, MKKS, MKNK2, MKX, MLH1, MME, MMP13, MMP14, MMP19, MMP25, MMP9, MNAT1, MNX1,
MOBP, MOG, MOSPD3, MOV10L1, MPIG6B, MPPED2, MPV17, MRAS, MRTFB, MSC, MSH2, MSH4, MSI1, MSI2, MSLN, MSN, MSTN, MSX1, MSX2, MT3, MTERF4, MTMR2, MTOR, MTPN, MTR,
MTSS1, MXRA8, MYADM, MYB, MYCN, MYF5, MYF6, MYH10, MYH11, MYH14, MYH3, MYH6, MYH7, MYH9, MYL11, MYL2, MYL3, MYL6, MYL6B, MYLIP, MYMK, MYO16, MYO1E, MYO3A, MYO6,
MYO7A, MYOC, MYOCD, MYOD1, MYOG, MYORG, MYRF, MYT1, MYT1L, NAB2, NAGLU, NAIP, NAMPT, NANOG, NANOS3, NAPA, NASP, NAV2, NBEAL2, NCAN, NCKAP1, NCKAP1L, NCOA1, NCOA3, NCOA4,
NCOA6, NCOR1, NDE1, NDN, NDP, NDRG2, NDRG4, NDST1, NDUFS3, NDUFS4, NDUFS6, NDUFV2, NEB, NECTIN1, NECTIN2, NEDD4, NEFL, NEK2, NELL1, NES, NEURL1, NEUROD1, NEUROD2, NEUROD4, NEUROD6,
NEUROG1, NEUROG2, NEUROG3, NEXMIF, NEXN, NF1, NF2, NFASC, NFATC1, NFATC3, NFATC4, NFE2, NFIB, NFIX, NFKB2, NGF, NGFR, NHEJ1, NHLH1, NHLH2, NHS, NINJ1, NINJ2, NIPBL, NKD1,
NKX2-1, NKX2-2, NKX2-3, NKX2-5, NKX2-6, NKX2-8, NKX3-1, NKX3-2, NKX6-1, NKX6-2, NLGN1, NLGN4X, NLRP5, NME1, NME5, NME7, NMT1, NMUR2, NNAT, NNMT, NOBOX, NODAL, NOG, NOS3, NOTCH1,
NOTCH2, NOTCH3, NOTCH4, NOTO, NOX3, NPAS1, NPAS2, NPFF, NPHP1, NPHP3, NPHP4, NPHS1, NPHS2, NPM2, NPNT, NPR2, NPR3, NPRL3, NPTX1, NPY, NR0B1, NR0B2, NR1H4, NR2C2, NR2E1,
NR2E3, NR2F2, NR2F6, NR3C1, NR4A2, NR4A3, NR5A1, NR5A2, NRCAM, NREP, NRF1, NRG1, NRG2, NRG3, NRG4, NRGN, NRL, NRN1, NRN1L, NRP1, NRP2, NRSN1, NRTN, NSD2, NSDHL,
NTF3, NTF4, NTRK1, NTRK2, NTRK3, NUMB, NUMBL, NUP133, NUP210L, NUPR1, NXN, OCA2, OCRL, ODAD2, ODAM, ODC1, ODF2, OGDH, OLFM1, OLFM3, OLIG2, OMG, ONECUT1, ONECUT2, ONECUT3,
OOEP, OPHN1, OSM, OSR1, OSR2, OTC, OTOP1, OTP, OTX1, OTX2, OVOL1, OVOL2, OXCT1, OXT, OXTR, P2RX2, P2RX5, P3H1, PACRG, PADI2, PAFAH1B1, PAFAH1B2, PAFAH1B3, PAK1, PAK1IP1,
PAK3, PALB2, PANK2, PAPSS1, PAPSS2, PAQR5, PAQR7, PAQR8, PATZ1, PAX1, PAX2, PAX3, PAX4, PAX5, PAX6, PAX7, PAX8, PAX9, PAXBP1, PAXIP1, PBRM1, PBX1, PBX3, PCDH1, PCDH12,
PCDH18, PCDH9, PCDHA1, PCDHA10, PCDHA11, PCDHA2, PCDHA3, PCDHA4, PCDHA5, PCDHA6, PCDHA7, PCDHA8, PCDHAC1, PCDHAC2, PCDHB11, PCDHB12, PCDHB15, PCDHB2, PCDHB3, PCDHB4, PCDHB6, PCGF2, PCID2, PCNA, PCNT,
PCP4, PCSK2, PCSK5, PCSK9, PCYT1B, PDE2A, PDE3B, PDE4D, PDE6A, PDE6B, PDE6C, PDGFA, PDGFB, PDGFC, PDGFRA, PDGFRB, PDILT, PDLIM3, PDPK1, PDPN, PDX1, PECAM1, PEG3, PFDN1, PFDN5,
PFKFB1, PFKFB3, PGF, PGM3, PHACTR4, PHB2, PHEX, PHF10, PHF14, PHF2, PHF8, PHGDH, PHLDA2, PHOSPHO1, PHOX2A, PHOX2B, PICALM, PICK1, PIK3CA, PIP4K2A, PITPNB, PITPNM1, PITX1, PITX2, PITX3,
PIWIL1, PIWIL2, PKD1, PKD1L3, PKD2, PKDCC, PKHD1, PKLR, PKNOX1, PKP2, PLAC1, PLCB1, PLCD1, PLCD3, PLCE1, PLCG1, PLD6, PLEKHA1, PLEKHA5, PLG, PLN, PLOD1, PLOD3, PLP1, PLPP3,
PLPPR1, PLPPR4, PLS3, PLXDC1, PLXNA2, PLXNA3, PLXNA4, PLXNB2, PMP22, PODXL, POFUT1, POFUT3, POGLUT1, POLE, POMK, POPDC1, POPDC2, POSTN, POTEE, POU1F1, POU2F3, POU3F1, POU3F2, POU3F3, POU4F1,
POU4F2, POU4F3, POU5F1, POU6F1, POU6F2, PPARA, PPARD, PPARG, PPAT, PPIB, PPP1CA, PPP1R13L, PPP1R16B, PPP1R17, PPP1R9B, PPP2CA, PPP2R3A, PPP2R3C, PPP2R5D, PPP3CA, PPP3CB, PPT1, PRDM1, PRDM14, PRDM16,
PRDX1, PRDX3, PRDX4, PRELP, PRKACG, PRKCI, PRKDC, PRKG1, PRKN, PRLH, PRLR, PROP1, PROX1, PRPH2, PRPS1, PRPS2, PRPSAP2, PRRX1, PRRX2, PRSS42P, PRSS56, PSEN1, PSEN2, PSMC3, PSMC4,
PSPN, PTCD2, PTCH1, PTCH2, PTCHD3, PTEN, PTF1A, PTGER4, PTGS2, PTH, PTH1R, PTHLH, PTK2, PTK7, PTN, PTPN11, PTPN3, PTPN6, PTPRC, PTPRG, PTPRJ, PTPRO, PTPRR, PTPRS, PTPRU,
PTPRZ1, PTS, PURA, PYGO1, PYGO2, QARS, QDPR, QKI, RAB13, RAB14, RAB18, RAB1A, RAB1B, RAB26, RAB3A, RAB3GAP1, RACGAP1, RAD1, RAD21L1, RAF1, RAG1, RAI1, RAI2, RAMP2, RAN,
RAP1A, RAP1B, RAP2B, RAP2C, RAPGEF1, RAPGEF2, RAPGEF3, RAPGEF5, RAPGEF6, RAPGEFL1, RARA, RARB, RARG, RARRES2, RASA1, RASSF2, RAX, RB1, RB1CC1, RBBP6, RBM15, RBM20, RBM45, RBMY1B, RBP2,
RBP4, RBPJ, RC3H1, RC3H2, RCAN1, RCN1, RD3, RDH10, RDH13, RDX, REC8, RELA, RELN, REN, RESP18, RET, RFNG, RFX3, RFX4, RFX6, RFX8, RGS9, RHAG, RHBDD3, RHO,
RHOA, RIC8A, RICTOR, RIPK3, RIPOR2, RIPPLY3, RNASE10, RNASEH2B, RNF103, RNF17, RNF38, RNF8, RO60, ROBO1, ROBO2, ROGDI, ROM1, RORC, ROS1, RP1, RPA1, RPGR, RPGRIP1, RPGRIP1L, RPL38,
RPS6, RPS6KA2, RPS6KA3, RPS6KA6, RPS6KB1, RRM1, RRM2B, RRN3, RSPO2, RTCB, RTKN2, RTN4RL1, RTN4RL2, RUNX1, RUNX2, RUNX3, RXFP2, RXRA, RXRB, RXRG, RYK, RYR1, S100A1, S100A7, S100B,
S1PR1, SACK1H, SALL1, SALL2, SALL3, SALL4, SAMD9L, SATB1, SATB2, SAXO6, SBDS, SBNO2, SCARF1, SCEL, SCN2B, SCN3B, SCN5A, SCN8A, SCO2, SCRG1, SCRIB, SCT, SCUBE1, SCX, SDC1,
SDC4, SDCBP2, SDF4, SDHA, SEC16A, SEC24B, SEC24D, SEC63, SECTM1, SELENOP, SEMA3A, SEMA3C, SEMA3D, SEMA3F, SEMA4C, SEMA4F, SEMA4G, SEMA5A, SEMA5B, SEMA6A, SEMA6B, SEMA6D, SEMA7A, SENP2, SEPTIN4,
SERP1, SERPINE2, SERPINF1, SERPINH1, SERPINI1, SETD2, SETDB1, SEZ6, SEZ6L, SFN, SFRP1, SFRP2, SFTPD, SGCA, SGCB, SGCD, SGCE, SGCG, SGCZ, SGPL1, SH2B2, SH2B3, SH3GL1, SH3GL2, SH3GL3,
SH3PXD2B, SHARPIN, SHC1, SHC3, SHH, SHOX, SHOX2, SHROOM2, SHROOM3, SHROOM4, SIAH1, SIDT2, SIGMAR1, SIK3, SIM1, SIM2, SIN3A, SIN3B, SIRT1, SIRT2, SIX1, SIX2, SIX3, SIX4, SIX5,
SKI, SLC11A2, SLC12A1, SLC1A2, SLC1A3, SLC23A1, SLC25A25, SLC25A27, SLC27A4, SLC2A2, SLC30A1, SLC34A1, SLC34A2, SLC35D1, SLC38A10, SLC39A13, SLC39A5, SLC40A1, SLC46A2, SLC4A10, SLC4A5, SLC4A7, SLC5A1, SLC6A11, SLC6A3,
SLC6A4, SLC7A11, SLC7A5, SLC8A1, SLC8A3, SLC9A4, SLC9A6, SLIRP, SLIT1, SLIT2, SLITRK5, SLITRK6, SMAD1, SMAD2, SMAD3, SMAD4, SMAD5, SMAD6, SMAD7, SMAD9, SMARCA1, SMARCA2, SMARCA4, SMARCB1, SMARCC1,
SMARCD1, SMARCD3, SMARCE1, SMO, SMOC1, SMPD1, SMTN, SMURF1, SMYD1, SMYD3, SNAI1, SNAI2, SNPH, SNTG2, SOCS3, SOD1, SOD2, SOHLH1, SOX1, SOX10, SOX11, SOX12, SOX14, SOX15, SOX17,
SOX18, SOX2, SOX3, SOX4, SOX5, SOX6, SOX8, SOX9, SP1, SP2, SP3, SPAG6, SPANXB1, SPARC, SPART, SPATA22, SPDEF, SPEF2, SPEG, SPG7, SPHK1, SPHK2, SPIC, SPINT1, SPNS2,
SPO11, SPOCK1, SPP1, SPP2, SPRR1A, SPRR1B, SPRR2A, SPRR2B, SPRR2D, SPRR2E, SPRR2F, SPRR2G, SPRR3, SPRY1, SPTA1, SPTB, SRC, SRD5A2, SREBF1, SRF, SRGAP2, SRGN, SRI, SRPK3, SRR,
SRRM4, SRSF1, SS18L1, SSPOP, SSTR1, SSTR2, SSTR3, SSTR4, ST8SIA2, ST8SIA4, STAC3, STAR, STAT1, STAT3, STAT5A, STAT5B, STATH, STC1, STC2, STIL, STK11, STK3, STK36, STK4, STK40,
STMN1, STMN3, STOX2, STRA6, STRA8, STRBP, STRN, STS, STX2, STXBP3, SUDS3, SUFU, SULF1, SULF2, SUMO1, SVIL, SYF2, SYK, SYNGAP1, SYNGR3, SYPL2, SYVN1, SZT2, TAB1, TAB2,
TACC1, TACC2, TACC3, TAF4, TAF4B, TAFAZZIN, TAGLN, TAGLN3, TAL1, TAL2, TANC2, TAPT1, TBC1D20, TBC1D32, TBCB, TBR1, TBX1, TBX18, TBX19, TBX2, TBX20, TBX3, TBX4, TBX5, TBX6,
TBXT, TCAP, TCF12, TCF15, TCF21, TCF23, TCF25, TCF3, TCF7, TCF7L1, TCF7L2, TCOF1, TCTN1, TDG, TDRD1, TDRD5, TDRD6, TDRD7, TEAD2, TEAD4, TEC, TEK, TENM1, TENM4, TERF2,
TESC, TET2, TEX11, TEX15, TFAP2A, TFAP2B, TFAP2C, TFAP2D, TFAP2E, TFCP2L1, TFDP1, TFEB, TFIP11, TG, TGFA, TGFB1, TGFB2, TGFB3, TGFBR1, TGFBR2, TGFBR3, TGIF1, TGM5, TH, THBS1,
THBS3, THOC5, THOC6, THRA, THY1, TIAL1, TIE1, TIGAR, TIMELESS, TIMM8A, TIMP2, TIMP4, TIPARP, TJP1, TJP2, TK1, TLE5, TLL1, TLR3, TLR5, TLX1, TLX2, TLX3, TM4SF4, TMC1,
TMED10, TMED2, TMEM100, TMEM126A, TMEM204, TMEM41B, TMEM79, TMOD2, TMOD3, TMTC3, TNC, TNF, TNFAIP1, TNFRSF11A, TNFRSF11B, TNFSF10, TNFSF11, TNNI3, TNP1, TNRC6C, TNS2, TNS3, TOP2B, TOPORS, TP53,
TP53BP2, TP63, TP73, TPH1, TPM1, TPO, TPP1, TRABD2A, TRAF4, TRAF6, TRAPPC2, TRAPPC4, TRIM3, TRIM45, TRIM71, TRIM72, TRIP11, TRIP12, TRIP13, TRPC5, TRPM1, TRPS1, TSC1, TSC2, TSHR,
TSHZ1, TSHZ3, TSKU, TSPAN2, TSPO, TSPY2, TSPY4, TSPY8, TSSK1B, TSSK2, TTBK1, TTC21B, TTC8, TTLL7, TTN, TTPA, TUB, TUFT1, TULP1, TULP3, TWIST1, TWIST2, TWSG1, TYMS, TYR,
TYRO3, UBE2A, UBE2B, UBE2Q1, UBE3A, UBR3, UCHL1, UCHL5, UCP2, UFD1, UGCG, UGT1A1, UGT8, ULK1, ULK4, UMOD, UMODL1, UNC45A, UNC45B, UNC5C, UNCX, UPF2, UPK3A, UQCRQ, USP1,
USP2, USP22, USP9X, UTF1, UTP11, UTP3, UTRN, VAMP5, VANGL2, VAX1, VAX2, VCAM1, VCAN, VCX3A, VDR, VEGFA, VEGFB, VEZF1, VEZT, VGF, VGLL2, VIM, VKORC1, VLDLR, VPS13A,
VPS52, VWF, WAS, WASF2, WASF3, WDPCP, WDR19, WDR48, WDR5, WDR62, WDTC1, WFIKKN1, WFIKKN2, WFS1, WNK1, WNT1, WNT10A, WNT10B, WNT11, WNT2, WNT2B, WNT3, WNT3A, WNT4, WNT5A,
WNT5B, WNT6, WNT7A, WNT7B, WNT8A, WNT8B, WNT9A, WNT9B, WT1, WWP1, WWTR1, XAB2, XBP1, XIRP1, XIRP2, XK, XRCC2, XRCC4, XRCC5, XRCC6, YAP1, YBX1, YBX2, YBX3, YIPF6,
YWHAE, YWHAH, YWHAQ, ZBTB1, ZBTB16, ZBTB17, ZBTB18, ZBTB32, ZBTB40, ZBTB7B, ZC4H2, ZDHHC21, ZEB1, ZEB2, ZFAND5, ZFAT, ZFHX3, ZFP36L1, ZFP36L2, ZFP42, ZFP57, ZFPM1, ZFPM2, ZGLP1, ZIC1,
ZIC2, ZIC3, ZIC5, ZMIZ1, ZMYND15, ZNF148, ZNF160, ZNF335, ZNF358, ZNF385A, ZNF423, ZNF430, ZNF488, ZNF513, ZNF516, ZNF750, ZP3, ZPR1

Link: http://amigo.geneontology.org/amigo/term/GO:0048856
